microRNA: cfa-miR-507a
Species: Canis lupus familiaris
Database: miRDB v6.0
Method: targets predicted by MirTarget, scored from 50 to 100; a score above 80 is most likely real

Predicted targets, score 80 to 90 (20):
- BICRAL (BICRA like chromatin remodeling complex associated protein)
- CADM2 (cell adhesion molecule 2)
- EIF3A (eukaryotic translation initiation factor 3 subunit A)
- EPOR (erythropoietin receptor)
- GATM (glycine amidinotransferase)
- GGA2 (golgi associated, gamma adaptin ear containing, ARF binding protein 2)
- GOT2 (glutamic-oxaloacetic transaminase 2)
- KALRN (kalirin RhoGEF kinase)
- LUZP6 (leucine zipper protein 6)
- MAPKAPK5 (MAPK activated protein kinase 5)
- MRAP (melanocortin 2 receptor accessory protein)
- NSL1 (NSL1 component of MIS12 kinetochore complex)
- ODAM (odontogenic, ameloblast associated)
- PLEKHH2 (pleckstrin homology, MyTH4 and FERM domain containing H2)
- PTER (phosphotriesterase related)
- RB1CC1 (RB1 inducible coiled-coil 1)
- RNF111 (ring finger protein 111)
- SPATA22 (spermatogenesis associated 22)
- SRSF1 (serine and arginine rich splicing factor 1)
- TENT4B (terminal nucleotidyltransferase 4B)

Predicted targets, score 90 to 100 (11):
- MBNL1 (muscleblind like splicing regulator 1)
- PLCXD3 (phosphatidylinositol specific phospholipase C X domain containing 3)
- RHEB (Ras homolog, mTORC1 binding)
- RBFOX1 (RNA binding fox-1 homolog 1)
- TMEM65 (transmembrane protein 65)
- SLC25A43 (solute carrier family 25 member 43)
- KMT5B (lysine methyltransferase 5B)
- PDC (phosducin)
- NUDT9 (nudix hydrolase 9)
- GABRP (gamma-aminobutyric acid type A receptor subunit pi)
- CNKSR1 (connector enhancer of kinase suppressor of Ras 1)

Transcript models since retired from RefSeq, score 80 or more (72):
XM_005627039, XM_014119617, XM_014120703, XM_005634583, XM_014121159, XM_005638464, XM_005642438, XM_005621418, XM_851678, XM_005630852, XM_005619218, XM_014118027, XM_014109744, XM_005639112, XM_005638463, XM_535424, XM_861130, XM_005634577, XM_014109892, XM_014121158, XM_014118028, XM_005634590, XM_005639576, XM_005639577, XM_014117500,
XM_003640097, XM_014120702, XM_005634579, XM_005634586, XM_005627911, XM_005634585, XM_014113373, XM_005639579, XM_005627037, XM_846431, XM_014110912, XM_005622353, XM_535498, XM_005634584, XM_014110391, XM_005634582, XM_005627035, XM_005627912, XM_532322, XM_014118451, XM_005638462, XM_005637877, XM_005634581, XM_005639580, XM_014118452,
XM_005627034, XM_014106546, XM_014119616, XM_846752, XM_005617100, XM_005638465, XM_005637973, XM_014117499, XM_014110388, XM_014119766, XM_014115764, XM_005638460, XM_005639578, XM_005634591, XM_005625568, XM_014109743, XM_005633935, XM_014110045, XM_005627910, XM_005633583, XM_860551, XM_014113280
